BRF2
Homo sapiens, miEAA, TransmiR Transcription factors precursor

microRNAs (2):
hsa-mir-12136, hsa-mir-4485
